Organism: Bos taurus
Source: Gene Ontology annotations
Aspect: molecular function
Evidence codes: IEA electronic annotation

Genes annotated directly (2):
- IL1R1: enables, IEA
- IL36R (interleukin 36 receptor): enables, IEA

GO term: interleukin-1, type I, activating receptor activity
Combining with interleukin-1 to initiate a change in cell activity via signaling pathways and mediated by adaptor proteins.
Identifier: GO:0004909
Synonyms: IL-1 type I, activating binding; IL-1 type I, activating receptor; interleukin-1 activating receptor activity; interleukin-1 type I receptor activity
Parent terms: is a interleukin-1 receptor activity
